germ cell nucleus (GO:0043073)
Caenorhabditis elegans, WormEnrichr library GO Cellular Component 2018

Set type: genes annotated to a Gene Ontology cellular component

Genes (11):
hus-1 rad-51 gon-4 csp-1 let-858 hda-1 wapl-1 fbf-1 tam-1 ceh-39 dpy-28
